Transcription factor: CTCFL (CCCTC-binding factor like) (part 5 of 7)
Species: Homo sapiens
Database: UniBind robust binding sites
Method: ChIP-seq peaks with a well-placed motif match, within 1000 bases of a transcription start site; from most of the collection's experiments

Genes with a site, most supported first, continued:
ENSG00000259205, LOC102723335, LINS1, ASB7, ALDH1A3, ENSG00000259755, CHSY1, SELENOS, SNRPA1, SNRPA1-DT, DDX11L10, POLR3K, SNRNP25, NPRL3, HBM, HBA1, LUC7L, FAM234A, RGS11, ARHGDIG, MRPL28, PGAP6, RPL23AP5, DECR2, RAB11FIP3,
AL023881.1, MIR5587, MIR3176, PRR35, PIGQ, NHLRC4, ENSG00000282907, WFIKKN1, MCRIP2, WDR90, ENSG00000228201, AL022341.2, ENSG00000279441, STUB1, STUB1-DT, JMJD8, WDR24, Z92544.2, FBXL16, HAGHL, ENSG00000279136, MIR662, MSLNL, GNG13, AL023882.1,
LMF1, CEROX1, SOX8, AC009041.3, SSTR5, SSTR5-AS1, ENSG00000260403, ENSG00000259910, AC120498.10, UBE2I, AC120498.9, BAIAP3, UNKL-AS1, UQCC4, ENSG00000279930, CCDC154, AL031600.3, ENSG00000260051, PTX4, TELO2, TMEM204, IFT140, CRAMP1, JPT2, AL031710.2,
NME3, IGFALS, MSRB1, NOXO1, SYNGR3, AC005606.2, ZNF598, NPW, MIR1225, PKD1-AS1, AC009065.5, PKD1, MIR3180-5, RAB26, CASKIN1, E4F1, DNASE1L2, AC009065.1, TEDC2, ENSG00000260874, TEDC2-AS1, NTN3, ENSG00000260272, AMDHD2, CEMP1,
MIR3178, PDPK1, ENSG00000215154, LOC652276, ENSG00000260565, KCTD5, ENSG00000279901, PRSS27, SRRM2, SRRM2-AS1, ELOB, AC092117.1, EIF1P4, FLYWCH2, ENSG00000289222, FLYWCH1, PKMYT1, AC004233.1, CLDN9, HCFC1R1, THOC6, LOC100128770, MMP25, ZSCAN10, LOC124903629,
ZNF213, ZNF213-AS1, AC108134.2, AJ003147.1, ZNF200, LINC00921, ENSG00000290183, IFT38, SLX4, ADCY9, LOC105371062, TFAP4, GLIS2, AC012676.1, PAM16, DNAJA3, CDIP1, DNAAF8, ANKS3, ENSG00000266994, ZNF500, UBN1, GLYR1, PPL, SEC14L5,
ALG1, NAGPA, EEF2KMT, TMEM114, METTL22, ABAT, ENSG00000261647, GRIN2A, ATF7IP2, NUBP1, ENSG00000289073, TVP23A, DEXI, RMI2, LOC105371083, SNN, SNX29, NPIPB2, CPPED1, MRTFB, MIR193BHG, MIR193B, NDE1, MARF1, MIR484,
ABCC1, ENSG00000279410, XYLT1, RPS15A, SMG1, ENSG00000260352, COQ7, COQ7-DT, ITPRIPL2, ENSG00000261427, TMC5, AC130456.4, GDE1, CCP110, KNOP1, IQCK, GPR139, ENSG00000263237, LYRM1, DCUN1D3, ENSG00000283421, SMG1P3, ENSG00000291073, ENSG00000258186, MOSMO,
AC092119.3, SDR42E2, CDR2, CDR2-DT, SMG1P1, RRN3P3, ENSG00000291060, USP31, SCNN1B, COG7, LOC124903667, GGA2, PALB2, DCTN5, PLK1, ERN2, CHP2, RBBP6, ARHGAP17, ENSG00000260714, AC133552.5, LCMT1, LCMT1-AS1, AQP8, HS3ST4,
NSMCE1, NSMCE1-DT, IL4R, AC106739.1, KATNIP, GTF3C1, AC002551.1, SBK1, LOC124903670, ENSG00000271623, ENSG00000288656, ENSG00000289755, ENSG00000289756, PAWRP2, AC145285.3, AC133550.2, SH2B1, TUFM, AC133550.3, ATP2A1, ATP2A1-AS1, RABEP2, NFATC2IP, SPNS1, ENSG00000261067,
ENSG00000103472, ENSG00000284671, ENSG00000260908, LOC101928215, ENSG00000205534, ENSG00000279583, SLC7A5P1, ENSG00000288632, ENSG00000238045, PRRT2, ENSG00000280893, KCTD13, ENSG00000247735, TMEM219, TAOK2, HIRIP3, INO80E, DOC2A, ALDOA, AC093512.1, YPEL3, YPEL3-DT, MAPK3, CORO1A, ENSG00000261416,
SMG1P5, CD2BP2, ENSG00000260219, ZNF768, ENSG00000278922, ZNF747-DT, ZNF688, AC002310.2, ZNF689, ENSG00000289491, SRCAP, SRCAP-AS1, PHKG2, RNF40, CFAP119, ENSG00000280211, ZNF629, ENSG00000260082, AC106886.3, MIR762HG, MIR4519, CTF1, FBXL19, STX1B, STX4,
ZNF668, ZNF646, VKORC1, ENSG00000255439, AC135050.5, PRSS36, PYCARD, PYCARD-AS1, TRIM72, PYDC1, COX6A2, AC026471.5, TGFB1I1, ENSG00000280132, AC026471.3, ENSG00000261614, KRABD5, ZNF267, ENSG00000260584, ENSG00000291264, RNA5-8SP2, C2orf69P4, ENSG00000261299, ENSG00000261239, SHCBP1,
ENSG00000280376, MYLK3, ENSG00000260782, HDIP1, ENSG00000260889, DNAJA2, DNAJA2-DT, ABCC11, LONP2, SIAH1, ENSG00000260347, HEATR3, ENSG00000259843, ADCY7, NOD2, CYLD, CYLD-AS1, MIR3181, LINC02168, LINC02128, SALL1, LOC105371256, MPHOSPH10P1, ENSG00000261804, RBL2,
IRX3, AC018553.2, IRX5, ENSG00000289307, MMP2, LPCAT2, SLC6A2, GNAO1, GNAO1-DT, OGFOD1, NUDT21, MT3, ENSG00000260549, ENSG00000291105, MT1JP, ENSG00000205360, ENSG00000259923, MT1F, MT1G, MT1H, MT1IP, MT1X, ENSG00000259827, NUP93, NUP93-DT,
RSPRY1, PSME3IP1, ARL2BP, PLLP, CIAPIN1, COQ9, DOK4, CCDC102A, KATNB1, ENSG00000288753, MMP15, AC009107.1, CFAP263, GINS3, AC009118.2, NDRG4, SETD6, ENSG00000289004, SLC38A7, GOT2, ENSG00000245768, AC012322.1, CDH11, BEAN1, CKLF,
CKLF-CMTM1, CMTM1, AC010542.5, ENSG00000289353, CMTM2, AC018557.3, TERB1, CA7, CIAO2B, CES2, CES4A, ENSG00000289415, PHAF1, ENSG00000265690, HSF4, MATCAP1, E2F4, FHOD1, ENSG00000262691, ZDHHC1, ACD, PARD6A, ENKD1, C16orf86, TSNAXIP1,
RANBP10, CENPT, NUTF2, EDC4, PSKH1, PSMB10, ENSG00000261884, SLC12A4, ESRP2, PLA2G15, SLC7A6OS, PRMT7, RNU4-30P, AC099521.3, ZFP90, AC126773.6, CDH3, CDH3-AS1, CDH1, HAS3, UTP4, CHTF8, DERPC, NQO1, NQO1-DT,
WWP2, PDXDC2P-NPIPB14P, PDXDC2P, ENSG00000290709, PDPR, AARS1, DDX19B, DDX19A, DDX19A-DT, ENSG00000221514, MTSS2, VAC14, HYDIN, CMTR2, LOC102723786, ZNF19, MARVELD3, AC009097.2, ENSG00000279592, IST1, ZFHX3, PSMD7, PSMD7-DT, AC009053.2, PDPR2P,
GLG1, RFWD3, TMPOP2, MLKL, WDR59, ZFP1, ENSG00000240338, LOC100506281, AC009163.4, CHST6, TMEM231, AC025287.2, GABARAPL2, KARS1, ENSG00000166848, LINC02125, ADAMTS18, AC025284.1, NUDT7, VAT1L, WWOX-AS2, MAF, LINC01229, MAFTRR, DYNLRB2,
ENSG00000259867, CMC2, CENPN, ENSG00000286221, C16orf46, ENSG00000245059, GCSH, ENSG00000260643, ENSG00000284512, AC099524.1, ENSG00000289733, ENSG00000197943, SDR42E1, ADAD2, COTL1, KLHL36, USP10, CRISPLD2, ZDHHC7, GSE1-AS1, GINS2, ENSG00000279907, IRF8, MIR6774, FENDRR,
FOXF1, MTHFSD, FLJ30679, ENSG00000260944, FOXL1, ZCCHC14, ZCCHC14-DT, JPH3, LOC124903750, SLC7A5, AC138512.1, ZNF469, ZC3H18, ENSG00000289151, CYBA, SNAI3, MIR4722, PIEZO1-AS1, AC138028.5, CDT1, CBFA2T3, ENSG00000205018, ENSG00000261226, AC135782.2, ENSG00000256982,
ACSF3, SLC22A31, ZNF778, ENSG00000197912, RPL13, CHMP1A, SPATA33, CDK10, LINC02166, VPS9D1-AS1, FANCA, SPIRE2, TCF25, TUBB3, AC092143.2, CENPBD1P, AFG3L1P, URAHP, LIAT1, LOC105371430, TLCD3A, GLOD4, MRM3, ABR, BHLHA9,
CRK, INPP5K, PITPNA-AS1, SLC43A2, RILP, WDR81, AC099684.3, DPH1, AC090617.3, AC006435.3, MNT, MIR6776, CLUH, AC005696.1, CCDC92B, RAP1GAP2, SPATA22, EMC6, TAX1BP3, P2RX5, P2RX5-TAX1BP3, HASPIN, CAMKK1, ATP2A3, ZZEF1,
CYB5D2, UBE2G1, SPNS2, ENSG00000229782, GGT6, AC118754.2, SMTNL2, ALOX15, PELP1, PELP1-DT, ARRB2, ZMYND15, CXCL16, PLD2, MINK1, RNF167, SLC25A11, ENO3, SPAG7, AC004771.4, ENSG00000262678, KIF1C, INCA1, SLC52A1, ZFP3,
ZFP3-DT, RABEP1, NUP88, RPAIN, DHX33, ENSG00000262099, DERL2, MIS12, PIMREG, PITPNM3, TXNDC17, KIAA0753, LOC122526780, ALOX12, AC040977.1, SLC16A13, SLC16A11, ENSG00000289977, ACADVL, PHF23, YBX2, GPS2, NEURL4, TNK1, NLGN2,
TMEM256, ENSG00000262481, AC113189.1, FGF11, ENSG00000272884, TNFSF12, TNFSF12-TNFSF13, EIF4A1, ENSG00000264772, SNORA48, MPDU1, MPDU1-AS1, SOX15, ATP1B2, EFNB3, ENSG00000288748, ENSG00000288929, TMEM88, RNF227, KCNAB3, ENSG00000262730, GUCY2D, ENSG00000279174, ALOX15B, ENSG00000214999,
ALOXE3, ENSG00000288993, VAMP2, ENSG00000263620, RANGRF, SLC25A35, ENSG00000289984, RNF222, NDEL1, MFSD6L, NTN1, STX8, USP43, AC118755.2, RCVRN, TMEM220, TMEM220-AS1, ENSG00000285220, SHISA6, AC005548.1, DNAH9, ENSG00000263684, ZNF18, ENSG00000289910, ELAC2,
AC005224.1, HS3ST3B1, MGC12916, ENSG00000227018, RNA5SP436, NCOR1, SNHG29, ENSG00000277108, SNORD49A, LRRC75A, ZNF287, ZNF624, AC098850.2, CCDC144A, ENSG00000266302, MPRIP, AC104024.4, PLD6, COPS3, NT5M, MED9, SREBF1, DRC3, TOM1L2, GID4,
ATPAF2, AC087164.1, MIEF2, SMCR8, TOP3A, SHMT1, TRIM16L, TVP23B, PRPSAP2, SACK1G, EPN2, MIR1180, AC124066.1, RPS2P46, SLC47A1P1, ALDH3A2, ULK2, AC015726.2, AKAP10, DHRS7B, TMEM11, TMEM11-DT, NATD1, ENSG00000289453, MAP2K3,
KCNJ12, LINC02693, ENSG00000274748, FLJ36000, ENSG00000266885, NOS2, NLK, PYY2, KRT18P55, SARM1, AC002094.4, SLC46A1, AC015917.2, UNC119, PIGS, ALDOC, SPAG5, ENSG00000227543, BLTP2, SUPT6H, SDF2, RAB34, RPL23A, SNORD42B, AC010761.6,
NEK8, PHF12, SEZ6, PIPOX, ENSG00000178082, TAOK1, AC068025.1, MIR4523, TP53I13, AC104564.3, ENSG00000290082, CORO6, AC104564.2, SSH2, AC023389.1, EFCAB5, SLC6A4, CPD, AC005562.1, LOC101927093, ENSG00000248121, ENSG00000290395, ENSG00000290928, ENSG00000264538, CRLF3,
TEFM, ADAP2, RNF135, AC138207.4, NF1, MIR4733HG, MIR4733, SUZ12, RHOT1, LNCMB1, RHBDL3, ENSG00000287506, AC079336.1, AC079336.4, ENSG00000279781, ASIC2, TMEM132E, TMEM132E-DT, ENSG00000267312, ENSG00000267592, RASL10B, TAF15, AC015849.2, ENSG00000275944, LOC105371749,
PIGW, MYO19, DHRS11, ACACA, DUSP14, ENSG00000289110, SYNRG, AC243585.2, AC243571.2, DDX52, HNF1B, SRCIN1, EPOP, CISD3, PIP4K2B, LRRC37A11P, ENSG00000266013, PLXDC1, CACNB1, STAC2, ENSG00000265460, FBXL20, AC005288.1, NEUROD2, PPP1R1B,
STARD3, ERBB2, PGAP3, GRB7, IKZF3, ZPBP2, ORMDL3, LRRC3C, AC090844.2, NR1D1, CASC3, RAPGEFL1, CCR7, SMARCE1, AC073508.3, KRT10-AS1, KRT19, HAP1, P3H4, FKBP10, NT5C3B, ACLY, ODAD4, CNP, NKIRAS2,
DNAJC7, KAT2A, GHDC, AC099811.5, STAT3, CAVIN1, ATP6V0A1, NAGLU, ENSG00000266929, HSD17B1, HSD17B1-AS1, MLX, TUBG1, RETREG3, TUBG2, CNTNAP1, CCR10, RAMP2, RAMP2-AS1, WNK4, CNTD1, COA3, IFI35, VAT1, TMEM106A,
ARL4D, ETV4, WHSC1L2P, MPP3, CD300LG, PPY, PYY, NAGS, TMEM101, LSM12, LOC105371789, HDAC5, ASB16, TMUB2, ASB16-AS1, ATXN7L3, ATXN7L3-AS1, RUNDC3A, ENSG00000267750, AC003043.1, GPATCH8, FZD2, MEIOC, CCDC43, ENSG00000279879,
GJC1, EFTUD2, DNAAF19, KIF18B, ENSG00000267334, C1QL1, NMT1, DCAKD, ENSG00000233483, ENSG00000267278, SPATA32, MAP3K14, AC003070.1, ENSG00000264070, ENSG00000291175, CRHR1, MAPT, KANSL1, KANSL1-AS1, WNT3, WNT9B, RPRML, EFCAB13, ENSG00000263293, AC040934.1,
NPEPPS, KPNB1, KPNB1-DT, LRRC46, MRPL10, SCRN2, SP6, ENSG00000289599, COPZ2, MIR152, NFE2L1, NFE2L1-DT, CBX1, SNX11, SKAP1, HOXB-AS1, HOXB4, MIR10A, AC103702.1, HOXB7, HOXB9, MIR196A1, ENSG00000244649, LINC03057, TTLL6,
CALCOCO2, UBE2Z, ENSG00000248278, SNF8, ENSG00000289021, IGF2BP1, AC091133.3, RNU6-826P, FLJ40194, ZNF652, ZNF652-AS1, ENSG00000279036, KAT7, DLX4, DLX3, PDK2, SAMD14, XYLT2, ACSF2, CHAD, MYCBPAP, AC021491.1, SPATA20, CACNA1G, CACNA1G-AS1,
ABCC3, ANKRD40, AC005921.4, AC005920.1, AC005920.3, SPAG9, MBTD1, UTP18, KIF2B, ENSG00000263125, HLF, MMD, NOG, DGKE, C17orf67, TRIM25, AC015912.3, SCPEP1, MSI2, ENSG00000286732, VEZF1, ENSG00000280233, SRSF1, ENSG00000266086, ENSG00000279069,
ENSG00000229590, TSPOAP1-AS1, MIR142HG, RNF43, ENSG00000285897, HSF5, RAD51C, TEX14, IGBP1C, PPM1E, YPEL2, DHX40, CLTC, AC091271.1, TUBD1, RPS6KB1, RNFT1, RNFT1-DT, ENSG00000280852, CA4, USP32, CHCT1, APPBP2, ENSG00000259349, PPM1D,
TBX2, AC005746.2, ENSG00000267280, TBX4, AC005901.1, MRC2, LOC107985020, ENSG00000279713, ACE, DCAF7, ENSG00000288894, TACO1, MAP3K3, LIMD2, ENSG00000279369, STRADA, CCDC47, DDX42, PSMC5, FTSJ3, GH2, PRR29, PRR29-AS1, ERN1, ENSG00000289957,
TEX2, DDX5, CEP95, ENSG00000265982, ENSG00000291117, AMZ2P1, GNA13, AXIN2, CEP112, CACNG5, CACNG4, ENSG00000289877, ENSG00000266473, AC007448.5, PSMD12, C17orf58, KPNA2, ENSG00000237854, LOC124904048, ENSG00000291214, ENSG00000267352, LRRC37A16P, ENSG00000267472, AC005332.1, SLC16A6,
ARSG, WIPI1, PRKAR1A, PRO1804, ABCA5, KCNJ2, KCNJ2-AS1, SOX9, SOX9-AS1, ENSG00000227036, SSTR2, ENSG00000264860, COG1, VCF1, MTNAP1, SDK2, TTYH2, MGC16275, KIF19, GPRC5C, NAT9, SLC38A12, FDXR, FADS6, OTOP3,
HID1, ATP5PD, KCTD2, ENSG00000270993, SLC16A5, ARMC7, JPT1, NUP85, MRPS7, GGA3, GRB2, MIR3678, TMEM94, MIR6785, ITGB4, UNK, MIR4738, UNC13D, ENSG00000267426, FBF1, SRP68, GALR2, FOXJ1, RNF157, UBALD2,
QRICH2, PRPSAP1, AANAT, UBE2O, RHBDF2, CYGB, SNHG16, AC015802.4, SNORD1C, ST6GALNAC2, LOC105274304, MXRA7, AC005837.4, SEPTIN9-DT, AC111170.2, LOC400622, TMC6, TMC8, BIRC5, TMEM235, PGS1, CANT1, C1QTNF1, C1QTNF1-AS1, ENGASE,
AC100791.2, LINC01979, AC116025.2, EIF4A3, ENSG00000279259, SLC26A11, SGSH, AC120024.1, ENSG00000279273, NPTX1, LOC400627, CHMP6, AC127496.6, BAIAP2-DT, LMTK1, PVALEF, AC027601.3, CEP131, TEPSIN, NDUFAF8, AC027601.4, SLC38A10, ENSG00000185168, LINC03048, ENSG00000289913,
BAHCC1, ENSG00000279692, MIR4740, MIR3186, AC110285.4, ENSG00000278200, ENSG00000289140, ACTG1, ENSG00000289182, AC139149.1, FSCN2, FAAP100, CCDC137, OXLD1, HGS, ARL16, AC139530.3, GCGR, P4HB, ANAPC11, ALYREF, PYCR1, NOTUM, AC145207.7, LRRC45,
GPS1, RFNG, AC132872.3, CSNK1D, ENSG00000287737, LINC01970, AC132872.1, CD7, SECTM1, TEX19, UTS2R, HEXD, OGFOD3, CYBC1, AC132938.6, NARF, NARF-AS2, ENSG00000279744, FOXK2, WDR45B, ENSG00000279613, RAB40B, ENSG00000289945, FN3KRP, ENSG00000263063,
TBCD, AC087222.1, QTGAL, METRNL, AC144831.1, MIR8078, ROCK1P1, USP14, THOC1, ENSG00000263884, COLEC12, TYMS, ENSG00000176912, AP001178.1, AP000894.3, NDC80, METTL4, EMILIN2, ENSG00000289061, LPIN2, MYL12A, AP005329.3, AKAIN1, ENSG00000285575, LINC00667,
ENSG00000264575, AP001496.2, ZBTB14, EPB41L3, TMEM200C, LOC121725015, AP001021.3, L3MBTL4, LAMA1, MTCL1, NDUFV2, ENSG00000265257, ENSG00000288939, RALBP1, RAB31, APCDD1, NAPG, ENSG00000264714, PIEZO2, GNAL, ENSG00000266955, ADGRA3P1, CIDEA, AFG3L2, PRELID3A,
AP001029.1, ENSG00000267570, CEP192, ENSG00000266969, LDLRAD4, AP005121.2, ROCK1, GREB1L, GREB1L-DT, MIB1, RNA5SP451, GATA6, GATA6-AS1, AC091588.1, AC027449.1, RBBP8, AC090912.1, MIR4741, CABLES1, SLC35D4, RIOK3, RMC1, ANKRD29, LAMA3, TTC39C,
TTC39C-AS1, AC023983.2, IMPACT, LINC01915, ZNF521, SS18, PSMA8, TAF4B, KCTD1, AQP4-AS1, CDH2, AC074237.1, DSC3, SLC25A52, RNF125, ENSG00000263917, CCDC178, ASXL3, ENSG00000267642, DTNA, MAPRE2, ZNF397, AC011815.2, RMP24, ENSG00000278986,
RPRD1A, ELP2, SLC39A6, ENSG00000288917, MOCOS, COSMOC, FHOD3, AC015961.2, LOC105372068, LOC124904288, SETBP1, SETBP1-DT, SLC14A2, EPG5, PSTPIP2, HAUS1, ST8SIA5, ST8SIA5-DT, PIAS2, KATNAL2, HDHD2, SMAD2, ZBTB7C, ENSG00000286583, DYM,
C18orf32, AC100778.3, MIR1539, SNORD58A, RPL17-C18orf32, RPL17, SNORD58B, ACAA2, ENSG00000267322, SCARNA17, ENSG00000252139, CFAP53, MBD1, MRO, ME2, SMAD4, ENSG00000289868, MEX3C, POLI, ENSG00000277324, RAB27B, CCDC68, ST8SIA3, AC090340.1, ONECUT2,
FECH, NARS1, ATP8B1, NEDD4L, MALT1, MALT1-AS1, ZNF532, SEC11C, RAX, LMAN1, CCBE1, AC010776.2, PMAIP1, ENSG00000267497, CDH20, RNF152, RELCH, PIGN, ZCCHC2, AC064801.1, KDSR, KDSR-DT, VPS4B, SERPINB8, LOC105372165,
DSEL, DSEL-AS1, TMX3, DOK6, RTTN, LOC105372180, SOCS6, RPS2P6, CBLN2, TIMM21, FBXO15, CYB5A, ZNF407, ZNF407-AS1, PTGR3, TSHZ1, LOC107985177, ZNF516-AS1, ZNF236-DT, MBP, GALR1, ATP9B, KCNG2, SLC66A2, HSBP1L1,
RBFADN, ADNP2, PLPP2, AC016588.1, MIER2, C2CD4C, CIMAP1D, BSG, ENSG00000267751, HCN2, ENSG00000267036, RNF126, AC004156.1, PRSS57, MISP, MIR4745, MIR3187, MED16, RNU6-9, R3HDM4, ARID3A, AC005391.1, AC004528.2, CNN2, ABCA7,
ARHGAP45, POLR2E, ENSG00000290166, SBNO2, STK11, CBARP, ENSG00000267778, CIRBP-AS1, RPS15P9, PWWP3A, ENSG00000248015, AC027307.3, APC2, REEP6, PCSK4, AC027307.1, UQCR11, ENSG00000267059, AC005256.1, ONECUT3, AC012615.2, MIR1909, LOC100288123, ENSG00000267125, KLF16,
ABHD17A, ADAT3, SCAMP4, CSNK1G2-AS1, BTBD2, ENSG00000275468, AP3D1, DOT1L, MIR4321, OAZ1, ENSG00000273734, AC005258.2, SPPL2B, LSM7, TIMM13, MIR7108, LMNB2, LINC01775, GADD45B, AC092068.1, MIR7850, GNG7, DIRAS1, AC006538.4, THOP1,
ZNF555, ENSG00000267063, ZNF556, ZNF57, ZNF77, TLE6, GNA11, KF456478.1, S1PR4, ENSG00000289471, NCLN, CELF5, NFIC, SMIM24, SMIM44, DOHH, FZR1, HMG20B, TBXA2R, CACTIN-AS1, CACTIN, AC004637.1, TJP3, AC005954.2, MATK,
ZFR2, NMRK2, DAPK3, PIAS4, AC016586.1, SIRT6, ANKRD24, SHD, CHAF1A, MIR4746, AC011498.2, ENSG00000280239, UBXN6, HDGFL2, AC011498.1, TIPE1, PLIN3, KDM4B, ZNRF4, TINCR, SAFB2, SAFB, HSD11B1L, MICOS13, NDUFA11,
ENSG00000267740, VMAC, ENSG00000267314, RANBP3, RANBP3-DT, RFX2, CLPP, AC011491.3, ALKBH7, PSPN, KHSRP, SLC25A23, CRB3, TUBB4A, TNFSF9, CD70, C3, VAV1, ZNF557, MBD3L3, INSR, ARHGEF18, ENSG00000267852, PEX11G, ZNF358,
AC008878.4, PNPLA6, ENSG00000268614, CAMSAP3, STXBP2, AC008763.1, RETN, CLEC4GP1, EVI5L, AC010336.3, PRR36, LRRC8E, ENSG00000268149, TGFBR3L, ENSG00000289255, FBN3, CD320, ENSG00000167774, RPS28, NDUFA7, KANK3, ANGPTL4, RAB11B, RAB11B-AS1, HNRNPM,
ENSG00000279827, ZNF414, ADAMTS10, ZNF558, MBD3L1, AC008734.2, OR1M1, ZNF699, ZNF559, ZNF559-ZNF177, ZNF266, ENSG00000287275, ZNF560, AC008567.2, ENSG00000266950, FBXL12, LOC124900430, RPL10P15, UBL5, COL5A3, SHFL, PPAN, PPAN-P2RY11, DNMT1, MRPL4,
ICAM4, ENSG00000167807, FDX2, ENSG00000267303, RAVER1, AC114271.1, TYK2, ATG4D, SLC44A2, DNM2, MIR638, MIR6793, TMED1, C19orf38, YIPF2, TIMM29, KANK2, ENSG00000279807, DOCK6, RAB3D, RGL3, PRKCSH, ODAD3, ELAVL3, ZNF653,
ENSG00000267477, ECSIT, ACP5, ZNF823, ZNF441, ZNF491, AC008543.5, ZNF440, ZNF439, ZNF700, ENSG00000267179, ZNF433, ZNF433-AS1, ZNF844, ENSG00000214189, ENSG00000290812, ZNF20, LOC100289333, ZNF44, ZNF563, ZNF442, ZNF799, ENSG00000268744, ZNF443, ENSG00000268870,
ZNF709, ENSG00000269755, ENSG00000196826, ZNF564, ZNF791, ZNF490, MAN2B1, WDR83, AC018761.4, AC010422.2, GNG14, FBXW9, TNPO2, TRIR, PRDX2, THSD8, RNASEH2A, RTBDN, DNASE2, AC020934.2, GCDH, SYCE2, MIR5695, FARSA, RAD23A,
GADD45GIP1, NFIX, AC007787.1, CACNA1A, YJU2B, ZSWIM4, MIR181D, MIR181C, BRME1, CC2D1A, PODNL1, DCAF15, RFX1, AC022098.4, IL27RA, AC022098.2, C19orf67, LOC124904642, ADGRL1, AC011509.3, DDX39A, GIPC1, TECR, MIR639, NDUFB7,
ADGRE3, ZNF333, SLC1A6, TEKTL1, SYDE1, HACL2, ENSG00000268564, NOTCH3, EPHX3, AKAP8, AC005785.1, ENSG00000279716, WIZ, MIR1470, CYP4F22, OR1AB1P, ENSG00000267517, ENSG00000279198, AP1M1, AC020911.3, EPS15L1, ENSG00000289330, CHERP, AC008764.6, SLC35E1,
LOC105372295, AC008764.7, NWD1, SIN3B, CPAMD8, MYO9B, HAUS8, USE1, OCEL1, NR2F6, DDA1, ANO8, GTPBP3, SLC27A1, COLGALT1, ENSG00000279300, MAP1S, FCHO1, INSL3, CCDC124, KCNN1, IFI30, RAB3A, AC005759.1, PGPEP1,
LRRC25, AC010335.1, ELL, FKBP8, KXD1, UBA52, CRLF1, TMEM59L, KLHL26, CRTC1, COMP, COPE, DDX49, ENSG00000269019, ENSG00000213999, ENSG00000064489, RFXANK, BORCS8, NCAN, TM6SF2, ENSG00000267629, SUGP1, MAU2, TSSK6, CILP2,
PBX4, LPAR2, ATP13A1, ZNF101, ZNF253, ZNF714, ZNF708, AC123912.4, AC011467.7, AC074135.2, ZNF730, AC074135.1, ENSG00000269107, ENSG00000283201, AC092329.4, RPSA2, ZNF254, AC092279.1, SLC25A1P5, ENSG00000267799, AC011524.1, UQCRFS1, UQCRFS1-DT, C19orf12, ENSG00000289030,
TSHZ3, ENSG00000267662, DPY19L3, DPY19L3-DT, PDCD5, SNORA68B, NUDT19, ENSG00000267475, TDRD12, AC008736.2, RHPN2, GPATCH1, LRP3, AC008738.7, ENSG00000267714, SLC7A10, AC008738.5, CHST8, ENSG00000277013, ENSG00000289539, AC010504.1, PDCD2L, UBA2, LOC124904695, WTIP,
ENSG00000268751, ZNF302, SCGB2B2, ENSG00000279329, ZNF599, ZNF30, ENSG00000270876, ZNF792, GRAMD1A, ENSG00000269303, AC020907.4, HPN, LOC124904701, HPN-AS1, ENSG00000285526, FXYD5, TMEM147, TMEM147-AS1, HAUS5, HAUS5-DT, RBM42, ETV2, ENSG00000226510, ARHGAP33, KIRREL2,
APLP1, NFKBID, LRFN3, AF038458.2, SYNE4, TBCB, ZNF146, ZNF565, ZFP14, ZFP82, ENSG00000267142, ZNF382, ZNF567, ENSG00000225975, ZNF850, ZNF850-DT, AC020928.2, ZNF420, AC010632.1, ZNF585B, ZNF875, ZNF527, ZNF570, ZNF569, ZFP30,
ZNF781, ZNF573, ENSG00000291089, SIPA1L3, WDR87, SPINT2, AC011479.4, YIF1B, KCNK6, CATSPERG, GGN, SPRED3, MAP4K1-AS1, MAP4K1, EIF3K, ACTN4, AC022144.1, CAPN12, AC011455.1, RINL, CCER2, ENSG00000269547, FBXO17, AC011455.6, FBXO27,
ACP7, NCCRP1, SYCN, IFNL4, IFNL4P1, LRFN1, ENSG00000288919, MIR4530, RPS16, EID2B, AC011500.3, DYRK1B, CCNP, AKT2, MIR6796, SERTAD3, SERTAD3-AS1, BLVRB, NUMBL, ENSG00000268797, CYP2T1P, CYP2S1, CCDC97, LOC105372401, ENSG00000255730,
EXOSC5, BCKDHA, B3GNT8, AC243967.3, ARHGEF1, RABAC1, ATP1A3, ENSG00000285505, ZNF574, ENSG00000289115, ZNF526, GSK3A, ENSG00000279539, ERF, ENSG00000268643, PAFAH1B3, PRR19, AC011497.1, ENSG00000230558, PHLDB3, ETHE1, ZNF575, XRCC1, PINLYP, L34079.3,
ENSG00000268361, ZNF428, CADM4, SMG9, KCNN4, MIR4531, MIR8085, CBLC, BCAM, TOMM40, ENSG00000267282, ENSG00000280087, RELB, CLASRP, ZNF296, GEMIN7, NKPD1, KLC3, ERCC2, FOSB, OPA3, GPR4, MIR330, FBXO46, MEIOSIN,
AC074212.1, SIX5, DMPK, ENSG00000268434, DMWD, RSPH6A, SYMPK, MYPOP, NOVA2, LOC105372424, ENSG00000291298, PNMA8A, AC011484.1, PNMA8B, CALM3, ENSG00000279161, DACT3, DACT3-AS1, PRKD2, AP2S1, ARHGAP35, TMEM160, CCDC9, AC008532.1, INAFM1,
MEIS3, NAPA, ZNF541, NOP53, SNORD23, SELENOW, AC011466.3, LIG1, ZSWIM9, GRIN2D, KCNJ14, CYTH2, LOC105372430, LMTK3, SULT2B1, SPHK2, AC022154.1, CA11, MAMSTR, FUT1, NUCB1, FTL, LHB, SAXO3, CGB2,
KCNA7, SNRNP70, C19orf73, TRPM4, AC011450.1, TEAD2, DKKL1, KASH5, LOC101928295, SLC17A7, PIH1D1, ALDH16A1, RPL13A, FCGRT, RCN3, RRAS, CPT1C, ADM5, AC011495.3, TSKS, AP2A1, LOC105372435, FUZ, MED25, PNKP,
AKT1S1, TBC1D17, MIR4750, IL4I1, ATF5, NUP62, VRK3, ZNF473, ENSG00000287001, IZUMO2, MYH14, NR1H2, SPIB, MYBPC2, GARIN5A, EMC10, JOSD2, SYT3, SHANK1, ACP4, C19orf48P, TMEM277P, KLK4, CTU1, AC063977.6,
CLDND2, ENSG00000269403, ENSG00000254760, ENSG00000268267, AC018755.1, ENSG00000269388, SPACA6, HAS1, ZNF649, ZNF615, ZNF432, AC011468.5, ZNF616, PPP2R1A, ZNF701, ZNF28, ENSG00000255875, ZNF468, ZNF320, ZNF816, ZNF816-ZNF321P, ZNF160, ZNF347, ZNF677, ENSG00000274892,
ZNF331, CACNG8, MIR935, CACNG6, ENSG00000276206, CNOT3, LENG1, MBOAT7, TSEN34, ENSG00000251431, TTYH1, AC245884.8, LENG8, LENG8-AS1, LENG9, RDH13, EPS8L1, SYT5, PPP6R1, HSPBP1, ENSG00000268729, COX6B2, TMEM238, UBE2S, SHISA7,
ISOC2, ZNF628, ENSG00000269859, NAT14, SSC5D, SBK2, ZNF524, FIZ1, AC008735.4, ZNF784, ZNF581, CCDC106, EPN1, AC008735.2, AC010525.1, LINC01864, ZNF787, ENSG00000242411, AC006116.6, ZSCAN5A, AC006116.9, ZNF542P, ZNF583, ZNF667-AS1, ZNF667,
ZFP28, ZFP28-DT, ZNF470, ZNF470-DT, ZNF71, ZIM2-AS1, ZNF835, MIMT1, ZIM2, ZNF264, ZNF805, ENSG00000268723, ZNF749, ZNF419, ENSG00000268107, ZNF549, ZNF550, ZNF530, ZNF211, TPRG1LP1, ZNF551, ENSG00000269026, ZNF671, ZNF586, ZNF587B,
ZNF606, ZNF606-AS1, ZSCAN1, ENSG00000268660, ZNF135, ZSCAN18, ZNF329, ZNF274, ZNF544, ENSG00000283515, ZNF8-ERVK3-1, ZNF8-DT, ZNF8, ERVK3-1, A1BG-AS1, ENSG00000279611, ENSG00000268230, ZNF497, ENSG00000252211, ENSG00000269054, RPS5, MIR4754, RNF225, ZNF584, ZNF324,
UBE2M, ENSG00000267858, MZF1, ENSG00000286104, FAM110C, SH3YL1, ACP1, ALKAL2, ENSG00000233684, SNTG2, SNTG2-AS1, PXDN, EIPR1, ADI1, LOC124907725, RNASEH1, RNASEH1-DT, ENSG00000286905, RPS7, LOC124907726, COLEC11, ENSG00000289136, DCDC2C, AC010907.1, SOX11,
ENSG00000224128, AC108025.1, AC010729.2, KIDINS220, MBOAT2, ENSG00000290023, IAH1, KLF11, ATP6V1C2, KCNF1, SLC66A3, E2F6, NTSR2, LOC100506405, AC009486.1, LRATD1, AC068286.1, DDX1, MYCN, MYCNOS, CYRIA, VSNL1, SMC6, GEN1, KCNS3,
RDH14, LINC01376, MIR4757, OSR1, LINC00954, WDR35, WDR35-DT, MATN3, AC098828.2, RHOB, ENSG00000290108, APOB, TDRD15, KLHL29, ATAD2B, UBXN2A, FKBP1B, SF3B6, FAM228B, PFN4, ENSG00000276087, FAM228A, LOC105374328, ITSN2, ADCY3,
DNAJC27, DNAJC27-AS1, EFR3B, LINC01381, DTNB, ENSG00000218682, ASXL2, RAB10, HADHA, HADHB, SELENOI, ADGRF3, DRC1, OTOF, KCNK3, SLC35F6, CENPA, MAPRE3, AGBL5-AS1, AGBL5, EMILIN1, CGREF1, ABHD1, PREB, SLC5A6,
ATRAID, UCN, GTF3C2, GTF3C2-AS2, ZNF513, PPM1G, NRBP1, FNDC4, LINC01460, MRPL33, BABAM2, RBKS, SPDYA, AC097724.1, WDR43, CLIP4, ALK, YPEL5, LBH, SRD5A2, MEMO1, DPY30, ENSG00000288937, YIPF4, LOC100271832,
ENSG00000119812, FEZ2, STRN, HEATR5B, GPATCH11, EIF2AK2, SULT6B1, CEBPZOS, NDUFAF7, CEBPZ, PRKD3, PRKD3-DT, QPCT, ENSG00000285925, CDC42EP3, RMDN2, SRSF7, GEMIN6, DHX57, MORN2, ARHGEF33, LOC375196, CDKL4, MAP4K3, MAP4K3-DT,
TMEM178A, THUMPD2, PKDCC, EML4, EML4-AS1, KCNG3, HAAO, ENSG00000288886, PLEKHH2, C1GALT1C1L, LRPPRC, ENSG00000288707, ENSG00000224637, PPM1B, ENSG00000273106, ENSG00000285542, PREPL, CAMKMT, ENSG00000278957, ENSG00000274547, ENSG00000276048, LINC01833, SIX2, AC009236.2, EPAS1,
CRIPT, EPCAM, MSH2, KCNK12, MSH6, FBXO11, LOC100506235, LOC105374593, STON1-GTF2A1L, STON1, LHCGR, ENSG00000279956, FTH1P6, ENSG00000223897, ERLEC1, ENSG00000115239, GPR75, PSME4, ACYP2, ENSG00000289065, CIMIP6, RNU6-433P, ENSG00000227799, RPS27A, CLHC1,
MTIF2, PRORSD1P, EFEMP1, CCDC85A, LOC100129434, VRK2, AC068193.1, FANCL, AC007250.1, BCL11A, ENSG00000271707, PAPOLG, SANBR, USP34, USP34-DT, FAM161A, ENSG00000289247, TMEM17, EHBP1-AS1, UGP2, ENSG00000289943, VPS54, LGALSL, ENSG00000223935, AFTPH,
ENSG00000260101, MIR4434, ENSG00000288986, CEP68, LINC02245, SPRED2, LOC105369167, MEIS1, ENSG00000226819, MEIS1-AS2, ETAA1, CNRIP1, APLF, FBXO48, PROKR1, GFPT1, ANXA4, GMCL1, TGFA, FIGLA, VAX2, ENSG00000277764, NAGK, AC007881.3, MCEE,
MPHOSPH10, PAIP2B, ZNF638, DYSF, ENSG00000289327, CYP26B1, ENSG00000289615, EXOC6B, EMX1, AC012366.1, RAB11FIP5, AC010913.1, NOTO, SMYD5, PRADC1, CCT7, FBXO41, EGR4, ENSG00000287250, STAMBP, AC073046.1, MOB1A, AC005041.4, ENSG00000233155, C2orf81,
WDR54, ENSG00000159239, LBX2, LBX2-AS1, TLX2, AUP1, HTRA2, LOXL3, M1AP, SEMA4F, HK2-DT, POLE4, EVA1A, MRPL19, LRRTM1, AC106874.1, SUCLG1, ENSG00000289076, ENSG00000186854, TGOLN2, ENSG00000290110, SH2D6, MAT2A, PARTICL, GGCX,
VAMP8, VAMP5, RNU1-38P, ATOH8, IMMT, AC009309.1, KDM3A, RNF103, RMND5A, RNF103-CHMP3, ENSG00000266931, ANAPC1P2, AC092651.3, RNU2-63P, LOC105374852, KRCC1, EIF2AK3-DT, ANKRD20A8P, TEKT4, ENSG00000233105, MAL, AC103563.2, ZNF514, ZNF892, ENSG00000289370,
KCNIP3, LINC03052, ENSG00000291126, ANKRD36C, ASTL, DUSP2, SNRNP200, AC021188.1, ITPRIPL1, NCAPH, ARID5A, KANSL3, ANKRD36B, COX5B, VWA3B, CNGA3, AC092675.2, MGAT4A, CRACDL, AC079447.1, C2orf15, AFF3, AC092667.1, PDCL3, ENSG00000289077,
RPL31, AC016738.1, TBC1D8, TBC1D8-AS1, CNOT11, RNF149, MIR5696, RFX8, IL36R, ENSG00000205716, SLC9A2, SLC67A2, TMEM182, ENSG00000230690, POU3F3, AC018730.1, LINC01159, ROSSALIND, GPR45, ECRG4, UXS1, ST6GAL2, LINC01885, AC064869.1, SLC5A7
